microRNA set: SNAPC2
Species: Homo sapiens
Database: miEAA, NPInter mature

microRNAs (2):
- hsa-miR-1827
- hsa-miR-658
